Organism: Candidozyma auris
Source: Gene Ontology annotations
Aspect: biological process
Evidence codes: IEA electronic annotation

Genes annotated directly: acts upstream of or within, IEA (5):
CJI97_001847, CJI97_002429, CJI97_004068, CJI97_004128, CJI97_005282

GO term: termination of G protein-coupled receptor signaling pathway
The signaling process in which G protein-coupled receptor signaling is brought to an end. For example, through the action of GTPase-activating proteins (GAPs) that act to accelerate hydrolysis of GTP to GDP on G-alpha proteins, thereby terminating the transduced signal.
Identifier: GO:0038032
Synonyms: termination of G-protein coupled receptor signaling pathway; termination of G-protein coupled receptor signalling pathway; termination of GPCR signaling pathway
Parent terms: is a termination of signal transduction; is a negative regulation of G protein-coupled receptor signaling pathway
